Replication Error Phenotype
Homo sapiens, DisGeNET, curated associations

UMLS: C1721098
Class: Cell or Molecular Dysfunction

Associated genes (15):
- ACVR2A (activin A receptor type 2A): score 0.30; CTD; 1 papers
- BAX (BCL2 associated X, apoptosis regulator): score 0.30; CTD; 1 papers
- BRAF (B-Raf proto-oncogene, serine/threonine kinase): score 0.30; CTD; 1 papers
- MSH6 (mutS homolog 6): score 0.30; CTD; 1 papers
- HDAC2 (histone deacetylase 2): score 0.30; CTD; 1 papers
- MSH3 (mutS homolog 3): score 0.30; CTD; 1 papers
- MTHFR (methylenetetrahydrofolate reductase): score 0.30; CTD; 1 papers
- TARBP2 (TARBP2 subunit of RISC loading complex): score 0.30; CTD; 1 papers
- TGFBR2 (transforming growth factor beta receptor 2): score 0.30; CTD; 2 papers
- ARID1A (AT-rich interaction domain 1A): score 0.30; CTD; 1 papers
- SETD2 (SET domain containing 2, histone lysine methyltransferase): score 0.30; CTD; 1 papers
- XPO5 (exportin 5): score 0.30; CTD; 1 papers
- MIR155 (microRNA 155): score 0.30; CTD; 1 papers
- MIR21 (microRNA 21): score 0.30; CTD; 1 papers
- MIR1273C (microRNA 1273c): score 0.30; CTD; 1 papers
